# telomeric DNA-containing double minutes formation

Organism: Bos taurus
Source: Gene Ontology annotations
Aspect: biological process
Evidence codes: IEA electronic annotation

A telomere maintenance process that results in the formation of small fragments of circular extrachromosomal DNA elements which contain telomeric DNA. It is speculated that telomeric DNA-containing double minutes are formed through a recombination event between the telomere and chromosome-internal TTAGGG-like sequences. Telomeric DNA-containing double minutes appear as two closely positioned dots in metaphase.

Genes annotated directly (2):
- ERCC1 (ERCC excision repair 1, endonuclease non-catalytic subunit): involved in, IEA
- ERCC4 (ERCC excision repair 4, endonuclease catalytic subunit): involved in, IEA

Identifier: GO:0061819
Synonyms: TDMs formation
Parent terms: is a telomere maintenance via recombination
